Organism: Homo sapiens
Source: TFLink, small- and large-scale evidence (part 3 of 3)

Targets, continued:
RANBP10 RANBP17 RANBP2 RANBP6 RANBP9 RANGAP1 RAP1A RAP1B RAP1GDS1 RAP2A RAP2B RAP2C RAPGEF1 RAPGEF2 RAPGEF3 RAPGEF4 RAPGEF5 RAPGEF6 RAPGEFL1 RAPH1 RARA RARG RARS1 RARS2 RASA1
RASA2 RASA3 RASAL1 RASAL2 RASD1 RASEF RASGEF1B RASGEF1C RASGRF2 RASGRP1 RASGRP2 RASGRP3 RASGRP4 RASIP1 RASL10B RASL11A RASL11B RASSF1 RASSF3 RASSF4 RASSF5 RASSF6 RASSF7 RASSF8 RAVER1
RAVER2 RB1CC1 RBAK RBAK-RBAKDN RBBP4 RBBP5 RBBP6 RBBP7 RBBP8 RBBP8NL RBBP9 RBCK1 RBFA RBFOX2 RBIS RBKS RBL1 RBL2 RBM10 RBM12B RBM14 RBM15 RBM15B RBM17 RBM18
RBM19 RBM20 RBM22 RBM23 RBM24 RBM25 RBM26 RBM27 RBM28 RBM3 RBM33 RBM34 RBM38 RBM39 RBM4 RBM42 RBM43 RBM44 RBM45 RBM47 RBM48 RBM4B RBM5 RBM6 RBM7
RBM8A RBMS1 RBMS2 RBMS3 RBMX RBMX2 RBMXL1 RBP2 RBPJ RBPJL RBPMS RBSN RC3H1 RC3H2 RCAN1 RCAN2 RCAN3 RCC1 RCC1L RCC2 RCCD1 RCE1 RCHY1 RCL1 RCN2
RCOR1 RCOR3 RCSD1 RD3 RD3L RDH10 RDH11 RDH12 RDH13 RDH14 RDH5 RECQL RECQL4 RECQL5 REEP2 REEP5 REEP6 REG4 REL RELA RELB RELCH RELL2 RELN RELT
REPIN1 REPS1 RER1 RERE RERG RESF1 REST RETNLB RETREG1 RETREG2 RETREG3 RETSAT REV1 REV3L REX1BD REXO1 REXO2 REXO4 REXO5 RFC1 RFC2 RFC3 RFC4 RFC5 RFESD
RFFL RFK RFLNA RFPL3S RFT1 RFWD3 RFX1 RFX2 RFX3 RFX4 RFX5 RFX7 RFX8 RFXANK RFXAP RGCC RGL1 RGL2 RGMA RGMB RGP1 RGS1 RGS10 RGS12 RGS14
RGS16 RGS17 RGS19 RGS2 RGS20 RGS22 RGS3 RGS4 RGS5 RGS6 RGS9 RHAG RHBDD1 RHBDD2 RHBDD3 RHBDF1 RHBDF2 RHBDL1 RHBG RHCE RHEB RHEBL1 RHOA RHOB RHOBTB3
RHOC RHOD RHOF RHOG RHOH RHOQ RHOT1 RHOT2 RHPN1 RHPN2 RIBC1 RIBC2 RIC1 RIC3 RIC8A RIC8B RICTOR RIDA RIF1 RIGI RIIAD1 RILP RILPL2 RIMBP3 RIMOC1
RIMS2 RIN1 RIN2 RING1 RINL RINT1 RIOK1 RIOK2 RIOK3 RIOX1 RIOX2 RIPK1 RIPK2 RIPK4 RIPOR1 RIPOR3 RIPPLY1 RIT1 RITA1 RLF RLIG1 RLIM RLN3 RMC1 RMDN1
RMDN3 RMI1 RMI2 RMND1 RMND5B RMP64 RNASE1 RNASE11 RNASE3 RNASE4 RNASE9 RNASEH1 RNASEH2A RNASEH2B RNASEH2C RNASEK RNASEK-C17orf49 RNASEL RND2 RND3 RNF10 RNF103 RNF11 RNF111 RNF113A
RNF114 RNF115 RNF121 RNF123 RNF126 RNF128 RNF13 RNF130 RNF139 RNF14 RNF141 RNF144A RNF144B RNF145 RNF146 RNF149 RNF150 RNF151 RNF157 RNF166 RNF167 RNF168 RNF169 RNF170 RNF182
RNF185 RNF187 RNF19A RNF2 RNF207 RNF208 RNF213 RNF214 RNF215 RNF216 RNF217 RNF223 RNF224 RNF225 RNF227 RNF24 RNF25 RNF31 RNF32 RNF34 RNF38 RNF39 RNF4 RNF41 RNF43
RNF44 RNF5 RNF6 RNF7 RNF8 RNFT1 RNFT2 RNH1 RNLS RNMT RNPC3 RNPEP RNPEPL1 RNPS1 RO60 ROBO1 ROBO2 ROBO3 ROCK1 ROCK2 ROGDI ROM1 ROMO1 ROPN1L ROR2
RORC ROS1 RP9 RPA1 RPA2 RPA3 RPAP1 RPAP2 RPAP3 RPE RPF1 RPF2 RPGR RPGRIP1 RPGRIP1L RPH3A RPH3AL RPIA RPL10 RPL10A RPL11 RPL12 RPL13 RPL13A RPL14
RPL15 RPL17 RPL17-C18orf32 RPL18 RPL18A RPL21 RPL22 RPL22L1 RPL23 RPL23A RPL24 RPL26 RPL26L1 RPL27 RPL27A RPL28 RPL29 RPL3 RPL30 RPL31 RPL32 RPL34 RPL35 RPL35A RPL36
RPL36A RPL36A-HNRNPH2 RPL36AL RPL37 RPL37A RPL38 RPL3L RPL4 RPL41 RPL5 RPL6 RPL7 RPL7A RPL7L1 RPL8 RPL9 RPLP0 RPLP1 RPLP2 RPN1 RPN2 RPP14 RPP21 RPP25L RPP30
RPP38 RPP40 RPRD1B RPRD2 RPRM RPS10 RPS10-NUDT3 RPS11 RPS12 RPS13 RPS14 RPS15 RPS15A RPS16 RPS17 RPS18 RPS19 RPS19BP1 RPS2 RPS20 RPS21 RPS23 RPS24 RPS25 RPS26
RPS27 RPS27A RPS28 RPS29 RPS3 RPS3A RPS4X RPS5 RPS6 RPS6KA1 RPS6KA2 RPS6KA4 RPS6KA5 RPS6KB1 RPS6KB2 RPS6KC1 RPS6KL1 RPS7 RPS8 RPS9 RPSA RPTN RPTOR RPUSD1 RPUSD2
RPUSD3 RRAGA RRAGC RRAS RRAS2 RRBP1 RREB1 RRM1 RRM2 RRM2B RRN3 RRP1 RRP12 RRP15 RRP1B RRP36 RRP8 RRP9 RRS1 RSAD1 RSBN1 RSBN1L RSF1 RSL1D1 RSL24D1
RSPH14 RSPH3 RSPH4A RSPO2 RSPO4 RSRC1 RSRC2 RSRP1 RSU1 RTBDN RTCA RTCB RTEL1 RTEL1-TNFRSF6B RTF2 RTKN RTKN2 RTL10 RTL8A RTL8B RTL8C RTL9 RTN1 RTN3 RTN4
RTN4IP1 RTN4R RTN4RL1 RTN4RL2 RTRAF RTTN RUBCN RUBCNL RUFY1 RUFY2 RUFY3 RUMY1 RUMY2 RUNDC1 RUNDC3A RUNDC3B RUNX1 RUNX1T1 RUNX2 RUSC1 RUSC2 RUSF1 RUVBL1 RUVBL2 RWDD1
RWDD2A RWDD3 RWDD4 RXFP1 RXRA RXYLT1 RYBP RYR1 RYR2 RYR3 S100A1 S100A10 S100A11 S100A12 S100A13 S100A14 S100A16 S100A2 S100A8 S100B S100PBP S100Z SAAL1 SAC3D1 SACK1A
SACK1B SACK1D SACK1F SACK1G SACM1L SACS SAE1 SAFB SAFB2 SAG SAGE1 SALL2 SALL4 SAMD10 SAMD11 SAMD12 SAMD14 SAMD15 SAMD4A SAMD4B SAMD8 SAMHD1 SAMM50 SAMTOR SANBR
SAP130 SAP18 SAP30 SAP30BP SAP30L SAPCD2 SAR1A SAR1B SARAF SARNP SARS1 SARS2 SART1 SART3 SASH1 SASS6 SAT1 SATB1 SATB2 SAV1 SAXO1 SAXO2 SAXO4 SAXO5 SAXO6
SAYSD1 SBDS SBF2 SBK1 SBK2 SBK3 SBNO1 SBNO2 SBSPON SC5D SCAF1 SCAF11 SCAF4 SCAF8 SCAI SCAMP1 SCAMP2 SCAMP4 SCAMP5 SCAND1 SCAND3 SCAP SCAPER SCARA5 SCARB1
SCD SCEL SCFD1 SCFD2 SCG3 SCGB1D2 SCGN SCIN SCLT1 SCLY SCMH1 SCN1B SCN2A SCN4A SCN4B SCN5A SCN8A SCN9A SCNM1 SCNN1A SCNN1G SCO1 SCO2 SCOC SCP2
SCPEP1 SCRIB SCRN1 SCRN2 SCRN3 SCRT1 SCRT2 SCUBE1 SCYL2 SCYL3 SDAD1 SDC1 SDC2 SDC4 SDCBP SDCBP2 SDCCAG8 SDE2 SDF2 SDF2L1 SDHA SDHAF2 SDHAF3 SDHC SDHD
SDK1 SDK2 SDR39U1 SDR42E1 SDSL SEC11A SEC13 SEC14L1 SEC14L5 SEC16A SEC16B SEC22B SEC22C SEC23A SEC23B SEC23IP SEC24A SEC24B SEC24C SEC24D SEC31A SEC31B SEC61A1 SEC61B SEC61G
SEC62 SEC63 SECISBP2 SECISBP2L SECTM1 SEH1L SEL1L SEL1L2 SEL1L3 SELENBP1 SELENOF SELENOH SELENOI SELENOK SELENOM SELENON SELENOO SELENOP SELENOS SELENOT SELENOV SELENOW SELL SEM1 SEMA3B
SEMA3C SEMA3D SEMA3E SEMA3F SEMA4A SEMA4B SEMA4C SEMA4D SEMA4F SEMA4G SEMA6A SEMA6B SEMA6C SEMA7A SENP1 SENP2 SENP3 SENP5 SENP6 SENP7 SENP8 SEPHS1 SEPSECS SEPTIN1 SEPTIN10
SEPTIN11 SEPTIN12 SEPTIN2 SEPTIN4 SEPTIN5 SEPTIN6 SEPTIN7 SEPTIN8 SEPTIN9 SERBP1 SERF2 SERGEF SERINC1 SERINC2 SERINC3 SERINC4 SERINC5 SERP1 SERP2 SERPINA1 SERPINA11 SERPINA3 SERPINB1 SERPINB6 SERPINB7
SERPINB9 SERPINE2 SERPINH1 SERPINI1 SERTAD1 SERTAD2 SERTAD3 SESN1 SESN2 SESTD1 SET SETD1A SETD1B SETD2 SETD3 SETD4 SETD5 SETD6 SETD7 SETD9 SETDB1 SETDB2 SETMAR SETX SEZ6
SEZ6L SEZ6L2 SF1 SF3A1 SF3A2 SF3A3 SF3B1 SF3B2 SF3B3 SF3B4 SF3B5 SF3B6 SFI1 SFMBT1 SFMBT2 SFN SFR1 SFRP4 SFRP5 SFSWAP SFT2D1 SFT2D2 SFT2D3 SFTA2 SFTPC
SFTPD SFXN1 SFXN2 SFXN3 SFXN4 SGCA SGCE SGF29 SGIP1 SGK1 SGK3 SGMS1 SGMS2 SGO1 SGO2 SGPL1 SGPP1 SGPP2 SGSH SGSM1 SGSM2 SGTA SGTB SH2B1 SH2B2
SH2B3 SH2D2A SH2D3A SH2D4A SH2D5 SH2D6 SH2D7 SH3BGR SH3BGRL2 SH3BP2 SH3BP4 SH3BP5 SH3BP5L SH3D19 SH3GL1 SH3GLB1 SH3GLB2 SH3KBP1 SH3RF1 SH3RF2 SH3TC1 SH3TC2 SH3YL1 SHANK2 SHARPIN
SHB SHBG SHC1 SHC3 SHC4 SHCBP1 SHF SHFL SHH SHISA2 SHISA5 SHISA9 SHKBP1 SHLD2 SHLD3 SHMT1 SHOC1 SHOC2 SHOX2 SHPK SHPRH SHQ1 SHROOM1 SHROOM3 SIAE
SIAH2 SIDT2 SIGIRR SIGLEC15 SIGLECL1 SIK2 SIK3 SIKE1 SIL1 SIM2 SIN3A SIN3B SINHCAF SIPA1L1 SIPA1L3 SIRAL2 SIRT1 SIRT2 SIRT3 SIRT4 SIRT5 SIRT6 SIRT7 SIVA1 SIX1
SIX2 SIX4 SIX5 SKA1 SKA2 SKA3 SKAP1 SKAP2 SKIC2 SKIC3 SKIC8 SKIDA1 SKIL SKP1 SLA SLA2 SLAIN2 SLBP SLC10A3 SLC10A7 SLC11A2 SLC12A2 SLC12A3 SLC12A4 SLC12A5
SLC12A6 SLC12A8 SLC12A9 SLC13A3 SLC13A4 SLC13A5 SLC14A1 SLC14A2 SLC15A2 SLC15A4 SLC16A1 SLC16A10 SLC16A13 SLC16A3 SLC16A5 SLC16A6 SLC16A7 SLC16A9 SLC17A4 SLC17A5 SLC17A6 SLC17A7 SLC18A1 SLC18B1 SLC19A1
SLC19A2 SLC1A4 SLC1A5 SLC20A1 SLC20A2 SLC22A12 SLC22A15 SLC22A17 SLC22A23 SLC22A31 SLC22A4 SLC22A5 SLC22A7 SLC22A8 SLC23A3 SLC24A1 SLC24A3 SLC25A1 SLC25A10 SLC25A11 SLC25A12 SLC25A13 SLC25A14 SLC25A15 SLC25A16
SLC25A19 SLC25A20 SLC25A22 SLC25A23 SLC25A24 SLC25A25 SLC25A26 SLC25A29 SLC25A3 SLC25A30 SLC25A32 SLC25A33 SLC25A35 SLC25A36 SLC25A37 SLC25A39 SLC25A4 SLC25A40 SLC25A42 SLC25A43 SLC25A45 SLC25A46 SLC25A5 SLC25A51 SLC25A53
SLC25A6 SLC26A11 SLC26A2 SLC26A3 SLC26A4 SLC26A5 SLC26A6 SLC26A7 SLC26A8 SLC27A1 SLC27A2 SLC27A3 SLC27A4 SLC27A5 SLC29A1 SLC29A2 SLC29A3 SLC29A4 SLC2A1 SLC2A10 SLC2A13 SLC2A3 SLC2A4 SLC2A6 SLC2A8
SLC30A1 SLC30A10 SLC30A4 SLC30A5 SLC30A6 SLC30A9 SLC33A1 SLC33A2 SLC34A3 SLC35A1 SLC35A2 SLC35A3 SLC35A4 SLC35A5 SLC35B1 SLC35B2 SLC35B3 SLC35B4 SLC35C1 SLC35D1 SLC35D2 SLC35D4 SLC35E1 SLC35E2A SLC35E3
SLC35E4 SLC35F2 SLC35F4 SLC35F5 SLC35F6 SLC35G1 SLC35G2 SLC35H1 SLC36A1 SLC36A4 SLC37A1 SLC37A3 SLC38A1 SLC38A10 SLC38A12 SLC38A2 SLC38A5 SLC38A6 SLC38A7 SLC38A8 SLC38A9 SLC39A1 SLC39A10 SLC39A11 SLC39A13
SLC39A14 SLC39A2 SLC39A3 SLC39A6 SLC39A7 SLC39A8 SLC39A9 SLC3A1 SLC3A2 SLC40A1 SLC41A1 SLC41A2 SLC41A3 SLC43A2 SLC43A3 SLC44A1 SLC44A2 SLC45A2 SLC45A4 SLC46A1 SLC46A3 SLC47A1 SLC47A2 SLC48A1 SLC49A4
SLC4A10 SLC4A1AP SLC4A2 SLC4A7 SLC4A8 SLC50A1 SLC51A SLC51B SLC52A2 SLC52A3 SLC5A1 SLC5A11 SLC5A3 SLC5A5 SLC5A6 SLC60A1 SLC60A2 SLC61A1 SLC66A1 SLC66A2 SLC66A3 SLC67A1 SLC67A2 SLC68A1 SLC6A12
SLC6A19 SLC6A20 SLC6A3 SLC6A4 SLC6A6 SLC6A8 SLC6A9 SLC71A1 SLC75A1 SLC7A1 SLC7A11 SLC7A2 SLC7A5 SLC7A6 SLC7A6OS SLC7A7 SLC7A8 SLC8A1 SLC8A2 SLC8B1 SLC9A1 SLC9A4 SLC9A6 SLC9A7 SLC9A8
SLC9B1 SLC9B2 SLC9D1 SLCO1B1 SLCO1B7 SLCO1C1 SLCO2B1 SLCO3A1 SLCO4A1 SLCO4C1 SLCO5A1 SLF1 SLF2 SLFN5 SLIRP SLIT1 SLIT3 SLITRK6 SLK SLMAP SLPI SLTM SLU7 SLX4 SLX9
SMAD1 SMAD2 SMAD3 SMAD4 SMAD5 SMAD7 SMAGP SMAP1 SMAP2 SMARCA2 SMARCA4 SMARCA5 SMARCAD1 SMARCB1 SMARCC1 SMARCC2 SMARCD1 SMARCD2 SMARCD3 SMC1A SMC1B SMC2 SMC4 SMC5 SMC6
SMCHD1 SMCO1 SMCO4 SMCR8 SMDT1 SMG1 SMG5 SMG6 SMG7 SMG8 SMG9 SMIM10L1 SMIM10L2A SMIM10L2B SMIM12 SMIM13 SMIM14 SMIM15 SMIM19 SMIM20 SMIM26 SMIM29 SMIM30 SMIM31 SMIM35
SMIM39 SMIM8 SMIM9 SMKR1 SMOX SMPD1 SMPD2 SMPD3 SMPD4 SMPDL3A SMS SMTN SMU1 SMUG1 SMURF1 SMURF2 SMYD3 SMYD4 SMYD5 SNAI1 SNAI3 SNAP23 SNAP29 SNAP47 SNAP91
SNAPC2 SNAPC3 SNAPC4 SNAPC5 SNAPIN SNCB SNCG SND1 SNF8 SNIP1 SNN SNORC SNRK SNRNP200 SNRNP25 SNRNP27 SNRNP40 SNRNP48 SNRNP70 SNRPA SNRPA1 SNRPB SNRPB2 SNRPC SNRPD1
SNRPD2 SNRPD3 SNRPE SNRPF SNRPG SNTA1 SNTB2 SNTG2 SNTN SNU13 SNUPN SNW1 SNX1 SNX10 SNX11 SNX12 SNX14 SNX15 SNX16 SNX17 SNX18 SNX19 SNX2 SNX24 SNX25
SNX27 SNX29 SNX3 SNX30 SNX33 SNX4 SNX5 SNX6 SNX8 SNX9 SOAT1 SOCS1 SOCS2 SOCS3 SOCS4 SOCS5 SOCS7 SOD1 SOD2 SOD3 SOHLH2 SON SORBS1 SORBS2 SORBS3
SORCS2 SORL1 SORT1 SOS1 SOS2 SOWAHB SOWAHC SOX12 SOX13 SOX14 SOX18 SOX2 SOX30 SOX5 SOX6 SOX7 SOX8 SP1 SP110 SP140L SP2 SP3 SP4 SP5 SP6
SP7 SP8 SPA17 SPACA5 SPACA6 SPACA9 SPACDR SPAG1 SPAG17 SPAG4 SPAG5 SPAG7 SPAG8 SPAG9 SPART SPAST SPATA1 SPATA13 SPATA17 SPATA2 SPATA20 SPATA21 SPATA24 SPATA2L SPATA31D1
SPATA31G1 SPATA33 SPATA4 SPATA7 SPATS2 SPATS2L SPC24 SPC25 SPCS1 SPCS3 SPDEF SPDL1 SPDYC SPECC1 SPECC1L SPEF1 SPEF2 SPEG SPEN SPG11 SPG21 SPG7 SPHK1 SPHK2 SPI1
SPICE1 SPIDR SPIN1 SPINDOC SPINK2 SPINK4 SPINT1 SPINT2 SPINT3 SPIRE1 SPIRE2 SPMAP1 SPMAP2 SPMIP2 SPMIP4 SPMIP8 SPN SPNS1 SPNS2 SPOCD1 SPOCK1 SPOCK2 SPOP SPOPL SPOUT1
SPPL2A SPPL2B SPPL3 SPR SPRED1 SPRED2 SPRING SPRR3 SPRTN SPRY1 SPRY2 SPRY3 SPRY4 SPRYD3 SPRYD4 SPRYD7 SPSB1 SPSB3 SPSB4 SPTA1 SPTAN1 SPTB SPTBN1 SPTBN2 SPTBN4
SPTLC1 SPTSSA SPTSSB SPTY2D1 SQLE SQOR SQSTM1 SRA1 SRBD1 SRC SRCAP SRCIN1 SRD5A1 SRD5A3 SREBF1 SREBF2 SREK1 SREK1IP1 SRF SRFBP1 SRGAP1 SRGAP2 SRGAP3 SRGN SRI
SRM SRMS SRP14 SRP19 SRP54 SRP68 SRP72 SRP9 SRPK1 SRPK3 SRPRA SRR SRRD SRRM1 SRRM2 SRRM3 SRRM5 SRRT SRSF1 SRSF10 SRSF11 SRSF2 SRSF3 SRSF5 SRSF6
SRSF7 SRSF9 SRXN1 SS18L1 SS18L2 SSB SSBP1 SSBP2 SSBP3 SSBP4 SSH1 SSH2 SSH3 SSMEM1 SSNA1 SSPN SSR1 SSR2 SSR3 SSR4 SSTR5 SSU72 SSUH2 SSX2IP ST13
ST18 ST20 ST3GAL1 ST3GAL2 ST3GAL3 ST3GAL4 ST3GAL5 ST6GAL1 ST6GALNAC1 ST6GALNAC2 ST6GALNAC3 ST6GALNAC4 ST6GALNAC5 ST6GALNAC6 ST7 ST7L ST8SIA1 ST8SIA6 STAB1 STAB2 STAG1 STAG2 STAG3 STAM STAM2
STAMBP STAMBPL1 STAP2 STARD10 STARD13 STARD3 STARD3NL STARD4 STARD5 STARD7 STAT1 STAT2 STAT3 STAT4 STAT5A STAT6 STAU1 STAU2 STC2 STEAP1 STEAP1B STEAP2 STEAP3 STEEP1 STIL
STIM1 STIM2 STIP1 STK10 STK11 STK11IP STK16 STK17A STK17B STK24 STK25 STK26 STK3 STK32C STK36 STK38 STK38L STK4 STK40 STKLD1 STMN3 STMP1 STN1 STOM STOML1
STOML2 STOX2 STPG1 STPG2 STRA6 STRADA STRADB STRAP STRBP STRIP1 STRIP2 STRN STRN3 STRN4 STS STT3A STT3B STUB1 STUM STX10 STX12 STX16 STX16-NPEPL1 STX17 STX18
STX1A STX1B STX2 STX3 STX4 STX6 STX7 STX8 STXBP2 STXBP3 STXBP4 STXBP5 STXBP5L STYK1 STYX STYXL1 SUCLA2 SUCLG2 SUCO SUDS3 SUFU SUGCT SUGP1 SUGP2 SUGT1
SULF2 SULT1A1 SULT1C2 SULT2B1 SULT6B1 SUMF1 SUMO1 SUMO2 SUN1 SUN2 SUOX SUPT16H SUPT20H SUPT3H SUPT4H1 SUPT5H SUPT6H SUPT7L SUPV3L1 SURF1 SURF2 SURF4 SURF6 SUSD1 SUSD4
SUSD6 SUV39H1 SUV39H2 SUZ12 SV2B SVBP SVIL SVIP SVOP SVOPL SWI5 SWSAP1 SWT1 SYAP1 SYBU SYCE2 SYCP2 SYCP2L SYDE2 SYF2 SYK SYMPK SYN1 SYN3 SYNCRIP
SYNDIG1 SYNDIG1L SYNE1 SYNE2 SYNE4 SYNGAP1 SYNGR2 SYNGR3 SYNGR4 SYNJ1 SYNJ2 SYNJ2BP SYNJ2BP-COX16 SYNM SYNPO2 SYNRG SYP SYPL1 SYS1 SYS1-DBNDD2 SYT1 SYT12 SYT14 SYT17 SYT3
SYT5 SYT7 SYT8 SYTL2 SYTL3 SYVN1 SZRD1 SZT2 TAB1 TAB2 TAB3 TACC2 TACC3 TACO1 TADA1 TADA2B TADA3 TAF1 TAF10 TAF11 TAF12 TAF13 TAF15 TAF1A TAF1B
TAF1C TAF1D TAF2 TAF3 TAF4 TAF5 TAF5L TAF6 TAF8 TAF9 TAFA2 TAFA3 TAFA4 TAFAZZIN TAGLN2 TAL1 TALDO1 TAMM41 TANC1 TANC2 TANGO2 TANGO6 TANK TAOK1 TAOK2
TAOK3 TAP1 TAP2 TAPBP TAPBPL TAPT1 TARBP1 TARBP2 TARDBP TARS1 TARS2 TARS3 TAS1R1 TAS1R2 TAS2R1 TAS2R10 TAS2R14 TAS2R38 TAS2R40 TAS2R41 TASOR2 TATDN1 TATDN2 TATDN3 TAX1BP1
TAX1BP3 TBC1D1 TBC1D10A TBC1D10B TBC1D13 TBC1D14 TBC1D15 TBC1D16 TBC1D17 TBC1D19 TBC1D2 TBC1D20 TBC1D22A TBC1D22B TBC1D23 TBC1D24 TBC1D25 TBC1D2B TBC1D30 TBC1D31 TBC1D32 TBC1D4 TBC1D5 TBC1D7 TBC1D8
TBC1D8B TBC1D9 TBC1D9B TBCA TBCB TBCC TBCCD1 TBCD TBCE TBCK TBK1 TBKBP1 TBL1X TBL1XR1 TBL3 TBP TBPL1 TBX1 TBX10 TBX18 TBX19 TBX2 TBX3 TBX4 TBX6
TBXA2R TBXAS1 TC2N TCAF1 TCEA1 TCEA2 TCEAL3 TCEAL9 TCEANC TCEANC2 TCERG1 TCF12 TCF19 TCF20 TCF25 TCF3 TCF4 TCF7 TCF7L1 TCF7L2 TCHP TCIRG1 TCOF1 TCP1 TCP11L2
TCTN3 TDG TDH TDO2 TDP1 TDP2 TDRD1 TDRD10 TDRD12 TDRD3 TDRD7 TDRD9 TDRKH TEAD1 TEAD2 TEAD3 TEAD4 TEC TECPR1 TECPR2 TECR TECRL TECTA TEDC1 TEDC2
TEF TEFM TEKT3 TELO2 TEN1 TENM2 TENM3 TENT2 TENT5A TENT5B TEP1 TEPSIN TERF1 TERF2 TERF2IP TES TESC TESK1 TESK2 TESMIN TET1 TET3 TEX10 TEX14 TEX2
TEX22 TEX261 TEX264 TEX30 TEX38 TEX53 TEX54 TEX9 TFAP2A TFAP2C TFAP4 TFB2M TFCP2 TFDP1 TFDP2 TFE3 TFEB TFF1 TFF2 TFF3 TFG TFIP11 TFPI2 TFPT TFR2
TFRC TG TGDS TGFA TGFB1 TGFB2 TGFB3 TGFBI TGFBR1 TGFBR2 TGFBR3 TGFBR3L TGFBRAP1 TGIF1 TGM1 TGM2 TGOLN2 TGS1 TH THADA THAP1 THAP10 THAP11 THAP12 THAP2
THAP3 THAP4 THAP5 THAP6 THAP7 THAP8 THAP9 THBS1 THBS2 THBS3 THEM4 THEM6 THG1L THNSL1 THNSL2 THOC1 THOC2 THOC3 THOC5 THOC6 THOC7 THOP1 THPO THRA THRAP3
THRB THSD4 THTPA THUMPD1 THUMPD2 THUMPD3 THY1 THYN1 TIA1 TIAL1 TIAM1 TIAM2 TICAM1 TICAM2 TICRR TIE1 TIFA TIGAR TIGD1 TIGD2 TIGD4 TIGD5 TIGD6 TIGD7 TIGIT
TIMCC TIMELESS TIMM10 TIMM10B TIMM17A TIMM17B TIMM21 TIMM22 TIMM29 TIMM44 TIMM50 TIMM8B TIMM9 TIMMDC1 TIMP1 TIMP3 TINAG TINF2 TIPARP TIPE1 TIPE2 TIPE3 TIPIN TIPRL TJP1
TJP2 TJP3 TK1 TK2 TKFC TKT TKTL2 TLCD1 TLCD2 TLCD3B TLCD4 TLCD4-RWDD3 TLCD5 TLE1 TLE2 TLE3 TLE4 TLE5 TLE6 TLK1 TLK2 TLL2 TLN1 TLN2 TLNRD1
TLR1 TLR3 TLR5 TM2D1 TM2D2 TM2D3 TM4SF19 TM4SF4 TM7SF2 TM7SF3 TM9SF1 TM9SF2 TM9SF4 TMA16 TMA7 TMBIM1 TMBIM4 TMBIM6 TMC1 TMC4 TMC5 TMC6 TMC7 TMC8 TMCC1
TMCC2 TMCC3 TMCO1 TMCO4 TMCO6 TMED1 TMED10 TMED2 TMED3 TMED4 TMED5 TMED7 TMED8 TMED9 TMEM101 TMEM102 TMEM105 TMEM106A TMEM106B TMEM106C TMEM108 TMEM11 TMEM114 TMEM115 TMEM116
TMEM117 TMEM120A TMEM120B TMEM121 TMEM121B TMEM125 TMEM126A TMEM126B TMEM127 TMEM128 TMEM129 TMEM130 TMEM131 TMEM131L TMEM132A TMEM132B TMEM134 TMEM135 TMEM138 TMEM139 TMEM140 TMEM141 TMEM143 TMEM144 TMEM145
TMEM147 TMEM14A TMEM14B TMEM14C TMEM150A TMEM150B TMEM150C TMEM151A TMEM156 TMEM158 TMEM160 TMEM161A TMEM164 TMEM167A TMEM167B TMEM168 TMEM169 TMEM17 TMEM170A TMEM170B TMEM171 TMEM175 TMEM177 TMEM179 TMEM179B
TMEM18 TMEM181 TMEM182 TMEM183A TMEM184A TMEM184C TMEM185B TMEM186 TMEM187 TMEM191C TMEM196 TMEM198 TMEM201 TMEM203 TMEM204 TMEM205 TMEM208 TMEM209 TMEM210 TMEM213 TMEM214 TMEM216 TMEM217 TMEM219 TMEM222
TMEM223 TMEM229A TMEM229B TMEM230 TMEM231 TMEM232 TMEM233 TMEM234 TMEM237 TMEM238 TMEM238L TMEM242 TMEM243 TMEM245 TMEM247 TMEM248 TMEM250 TMEM252 TMEM253 TMEM254 TMEM256 TMEM256-PLSCR3 TMEM258 TMEM259 TMEM260
TMEM263 TMEM266 TMEM267 TMEM272 TMEM33 TMEM35B TMEM37 TMEM39A TMEM39B TMEM40 TMEM41A TMEM41B TMEM43 TMEM44 TMEM50A TMEM50B TMEM52 TMEM53 TMEM54 TMEM59 TMEM60 TMEM62 TMEM63A TMEM63B TMEM63C
TMEM64 TMEM65 TMEM68 TMEM69 TMEM70 TMEM71 TMEM74 TMEM78 TMEM79 TMEM80 TMEM82 TMEM87A TMEM87B TMEM8B TMEM9 TMEM91 TMEM94 TMEM97 TMEM9B TMOD1 TMOD2 TMOD3 TMPO TMPPE TMPRSS11E
TMPRSS11F TMPRSS13 TMPRSS2 TMPRSS3 TMPRSS4 TMSB10 TMSB15A TMSB15B TMSB4X TMT1A TMTC2 TMTC3 TMTC4 TMUB1 TMUB2 TMX1 TMX3 TMX4 TNC TNFAIP1 TNFAIP2 TNFAIP3 TNFAIP6 TNFRSF10A TNFRSF10B
TNFRSF11A TNFRSF11B TNFRSF12A TNFRSF13C TNFRSF14 TNFRSF19 TNFRSF1A TNFRSF21 TNFRSF6B TNFRSF8 TNFSF11 TNFSF13 TNFSF18 TNFSF9 TNIK TNIP1 TNIP2 TNK2 TNKS TNKS2 TNMD TNNI3 TNNT1 TNP1 TNPO1
TNPO2 TNPO3 TNRC18 TNRC6A TNRC6B TNRC6C TNS1 TNS2 TNS3 TNS4 TNXB TOB1 TOB2 TOE1 TOGARAM1 TOGARAM2 TOLLIP TOM1L1 TOM1L2 TOMM20 TOMM20L TOMM22 TOMM34 TOMM40 TOMM40L
TOMM5 TOMM6 TOMM7 TOMM70 TONSL TOP1 TOP1MT TOP2A TOP2B TOP3A TOP3B TOP6BL TOPORS TOR1A TOR1AIP1 TOR1AIP2 TOR1B TOR2A TOR3A TOR4A TOX2 TOX3 TOX4 TP53 TP53BP1
TP53BP2 TP53I11 TP53I3 TP53INP1 TP53INP2 TP53RK TP53TG5 TPBG TPCN1 TPD52 TPD52L1 TPD52L2 TPGS1 TPGS2 TPH2 TPK1 TPM1 TPM3 TPM4 TPMT TPP1 TPP2 TPPP TPR TPRA1
TPRG1 TPRKB TPRN TPST1 TPST2 TPT1 TPX2 TRA2A TRA2B TRABD TRABD2A TRADD TRAF2 TRAF3 TRAF3IP2 TRAF4 TRAF5 TRAF6 TRAF7 TRAFD1 TRAIP TRAJ12 TRAJ13 TRAJ14 TRAJ22
TRAJ23 TRAJ37 TRAK1 TRAK2 TRAM1 TRAM2 TRANK1 TRAP1 TRAPPC10 TRAPPC11 TRAPPC12 TRAPPC13 TRAPPC14 TRAPPC2 TRAPPC2B TRAPPC2L TRAPPC3 TRAPPC3L TRAPPC4 TRAPPC5 TRAPPC6A TRAPPC6B TRAPPC8 TRAPPC9 TRAV17
TRAV2 TRAV27 TRAV36DV7 TRAV38-2DV8 TRAV5 TRAV6 TRAV8-3 TRAV8-7 TRBC2 TRBV11-3 TRBV25-1 TRBV28 TRBV3-1 TRBV30 TRBV5-3 TRBV7-3 TRBV7-4 TRBV7-7 TRDMT1 TREML2 TRERF1 TREX1 TREX2 TRGJP TRGV1
TRGV5 TRGV9 TRIAP1 TRIB1 TRIB2 TRIB3 TRIM11 TRIM14 TRIM2 TRIM21 TRIM23 TRIM25 TRIM26 TRIM27 TRIM28 TRIM29 TRIM3 TRIM31 TRIM32 TRIM33 TRIM35 TRIM36 TRIM37 TRIM39 TRIM4
TRIM40 TRIM41 TRIM44 TRIM45 TRIM46 TRIM47 TRIM50 TRIM52 TRIM56 TRIM58 TRIM59 TRIM6 TRIM6-TRIM34 TRIM61 TRIM62 TRIM63 TRIM65 TRIM66 TRIM67 TRIM69 TRIM7 TRIM8 TRIM9 TRIO TRIOBP
TRIP10 TRIP11 TRIP12 TRIP4 TRIP6 TRIR TRIT1 TRMO TRMT1 TRMT10A TRMT10B TRMT10C TRMT11 TRMT112 TRMT13 TRMT1L TRMT2A TRMT44 TRMT5 TRMT6 TRMT61A TRMT61B TRMT9B TRMU TRNAU1AP
TROAP TRPC4AP TRPC5OS TRPC7 TRPM4 TRPM6 TRPM7 TRPS1 TRPT1 TRPV1 TRPV2 TRPV3 TRRAP TRUB1 TRUB2 TSACC TSC1 TSC2 TSC22D1 TSC22D2 TSC22D3 TSC22D4 TSEN15 TSEN2 TSEN34
TSEN54 TSFM TSG101 TSGA10 TSKU TSLIG1 TSLIG2 TSLIG3A TSLIG3B TSLIG3C TSN TSNARE1 TSNAX TSNAX-DISC1 TSNAXIP1 TSPAN1 TSPAN10 TSPAN12 TSPAN13 TSPAN14 TSPAN15 TSPAN16 TSPAN17 TSPAN18 TSPAN19
TSPAN2 TSPAN3 TSPAN31 TSPAN32 TSPAN4 TSPAN5 TSPAN8 TSPAN9 TSPO TSPOAP1 TSPYL1 TSPYL5 TSPYL6 TSR1 TSR3 TSSC4 TSSK3 TSSK6 TST TSTD1 TSTD2 TSTD3P TTBK1 TTC1 TTC12
TTC13 TTC14 TTC17 TTC19 TTC21A TTC21B TTC23 TTC23L TTC24 TTC27 TTC3 TTC31 TTC32 TTC33 TTC39A TTC39B TTC39C TTC4 TTC5 TTC6 TTC7A TTC7B TTC8 TTC9C TTF2
TTI1 TTI2 TTK TTL TTLL1 TTLL11 TTLL12 TTLL13 TTLL3 TTLL4 TTLL5 TTLL6 TTLL9 TTN TTPAL TTYH1 TTYH2 TTYH3 TUB TUBA1A TUBA1B TUBA1C TUBA4A TUBAL3 TUBB
TUBB2A TUBB3 TUBB4B TUBD1 TUBE1 TUBG2 TUBGCP2 TUBGCP3 TUBGCP4 TUBGCP5 TUBGCP6 TUFM TUFT1 TULP2 TULP3 TULP4 TUSC1 TUT1 TUT7 TVP23B TWF1 TWNK TWSG1 TXK TXLNA
TXLNG TXN TXN2 TXNDC11 TXNDC12 TXNDC15 TXNDC16 TXNDC17 TXNDC2 TXNDC5 TXNDC9 TXNIP TXNL1 TXNL4A TXNL4B TXNRD1 TXNRD2 TXNRD3 TYK2 TYMS TYRO3 TYRP1 TYSND1 TYW1 TYW1B
TYW2 TYW3 TYW5 TZMP1 U2AF1L4 U2AF2 U2SURP UACA UAP1 UAP1L1 UBA1 UBA2 UBA3 UBA5 UBA52 UBA6 UBA7 UBAC1 UBAC2 UBALD1 UBALD2 UBAP1 UBAP2 UBAP2L UBASH3A
UBB UBC UBE2B UBE2C UBE2D1 UBE2D2 UBE2D3 UBE2D4 UBE2E1 UBE2E2 UBE2E3 UBE2F UBE2F-SCLY UBE2G1 UBE2G2 UBE2H UBE2I UBE2J1 UBE2J2 UBE2K UBE2L3 UBE2L5 UBE2M UBE2N UBE2O
UBE2Q1 UBE2Q2 UBE2QL1 UBE2R2 UBE2S UBE2T UBE2U UBE2V1 UBE2V2 UBE2W UBE2Z UBE3A UBE3B UBE3C UBE3D UBE4A UBE4B UBFD1 UBIAD1 UBL3 UBL5 UBL7 UBLCP1 UBN1 UBN2
UBOX5 UBP1 UBQLN1 UBQLN2 UBQLN4 UBR1 UBR2 UBR3 UBR4 UBR5 UBR7 UBTD1 UBTD2 UBTF UBXN1 UBXN10 UBXN2A UBXN2B UBXN4 UBXN6 UBXN7 UBXN8 UCHL3 UCHL5 UCK1
UCKL1 UCN UCP2 UEVLD UFC1 UFD1 UFL1 UFM1 UFSP1 UFSP2 UGCG UGDH UGGT1 UGGT2 UGP2 UGT1A1 UGT1A6 UGT2A3 UGT2B10 UHMK1 UHRF2 UIMC1 ULBP1 ULBP3 ULK1
ULK2 ULK3 ULK4 UMAD1 UMODL1 UMPS UNC119 UNC13A UNC13B UNC13D UNC45A UNC50 UNC5A UNC5B UNC5CL UNC79 UNC80 UNC93A UNC93B1 UNG UNK UNKL UPF1 UPF2 UPF3B
UPK3BL1 UPP1 UPP2 UQCC1 UQCC2 UQCC3 UQCC4 UQCC5 UQCC6 UQCR10 UQCR11 UQCRB UQCRC1 UQCRC2 UQCRH UQCRQ URB1 URB2 URGCP URGCP-MRPS24 URI1 URM1 UROD UROS USB1
USE1 USF1 USF2 USF3 USH1G USH2A USHBP1 USO1 USP10 USP11 USP12 USP14 USP15 USP16 USP18 USP19 USP2 USP20 USP21 USP22 USP24 USP25 USP27X USP28 USP3
USP30 USP31 USP32 USP33 USP34 USP35 USP36 USP37 USP38 USP39 USP4 USP40 USP42 USP43 USP44 USP45 USP46 USP47 USP48 USP49 USP5 USP51 USP53 USP54 USP6NL
USP7 USP8 USP9X USPL1 UTP14A UTP15 UTP18 UTP20 UTP23 UTP25 UTP3 UTP4 UTP6 UTRN UTS2B UVRAG UVSSA UXS1 UXT VAC14 VAMP2 VAMP3 VAMP4 VAMP7 VAMP8
VANGL1 VAPA VAPB VARS1 VARS2 VASN VASP VAV1 VAV2 VAV3 VAX2 VCF1 VCF2 VCL VCP VCPIP1 VCPKMT VCX2 VDAC2 VDAC3 VDR VEGFA VEGFB VEGFC VEPH1
VEZF1 VEZT VGF VGLL4 VHL VIL1 VILL VIM VIPAS39 VIPR1 VIRMA VKORC1 VKORC1L1 VMA12 VMA21 VMA22 VMAC VMP1 VOPP1 VPS11 VPS13A VPS13B VPS13C VPS13D VPS16
VPS25 VPS26A VPS26C VPS28 VPS29 VPS33A VPS35 VPS35L VPS36 VPS37A VPS37B VPS37C VPS37D VPS39 VPS41 VPS45 VPS4A VPS4B VPS50 VPS51 VPS52 VPS53 VPS54 VPS72 VPS9D1
VRK1 VRK2 VRK3 VRTN VSIG10 VSIG10L VSIG8 VSTM2L VSTM5 VTA1 VTCN1 VTI1A VTI1B VTN VWA1 VWA2 VWA3B VWA5A VWA7 VWA8 VWC2L VWDE VXN WAC WAPL
WARS1 WARS2 WAS WASF1 WASF2 WASF3 WASHC2C WASHC3 WASHC4 WASHC5 WASL WBP1 WBP11 WBP2 WBP4 WDCP WDFY1 WDFY2 WDFY3 WDFY4 WDHD1 WDPCP WDR1 WDR11 WDR12
WDR13 WDR17 WDR18 WDR19 WDR20 WDR24 WDR25 WDR26 WDR27 WDR3 WDR31 WDR33 WDR35 WDR36 WDR37 WDR38 WDR4 WDR41 WDR43 WDR45 WDR45B WDR46 WDR47 WDR48 WDR5
WDR53 WDR54 WDR55 WDR59 WDR5B WDR6 WDR62 WDR64 WDR7 WDR70 WDR73 WDR74 WDR75 WDR76 WDR77 WDR81 WDR82 WDR83 WDR83OS WDR87 WDR89 WDR90 WDR91 WDR97 WDSUB1
WDTC1 WEE1 WEE2 WFDC11 WFDC2 WFDC3 WFIKKN1 WFIKKN2 WFS1 WHR1 WHRN WIF1 WIPF1 WIPI1 WIPI2 WIZ WNK1 WNK4 WNT1 WNT11 WNT2B WNT3 WNT5B WNT9A WNT9B
WRAP53 WRAP73 WRNIP1 WSB1 WSB2 WSCD1 WSCD2 WT1 WTAP WWC1 WWC2 WWC3 WWOX WWP1 WWP2 WWTR1 XAB2 XAF1 XBP1 XDH XIAP XK XKR4 XKR9 XPA
XPC XPNPEP1 XPNPEP3 XPO1 XPO4 XPO5 XPO6 XPO7 XPOT XPR1 XRCC1 XRCC2 XRCC3 XRCC4 XRCC5 XRN1 XRN2 XRRA1 XTBD1 XXYLT1 XYLB XYLT2 YAE1 YAF2 YARS1
YBEY YBX1 YBX2 YBX3 YEATS2 YEATS4 YES1 YIF1A YIF1B YIPF2 YIPF3 YIPF5 YJU2 YJU2B YKT6 YLPM1 YOD1 YPEL1 YPEL2 YPEL3 YPEL4 YPEL5 YRDC YTHDC1 YTHDC2
YTHDF1 YTHDF2 YTHDF3 YWHAB YWHAE YWHAG YWHAH YWHAQ YWHAZ YY1 YY1AP1 ZAP70 ZAR1L ZBBX ZBED1 ZBED11 ZBED4 ZBED5 ZBED6 ZBED8 ZBED8L ZBP1 ZBTB1 ZBTB10 ZBTB11
ZBTB12 ZBTB14 ZBTB17 ZBTB18 ZBTB20 ZBTB21 ZBTB22 ZBTB24 ZBTB25 ZBTB26 ZBTB3 ZBTB32 ZBTB33 ZBTB34 ZBTB35 ZBTB37 ZBTB38 ZBTB39 ZBTB4 ZBTB40 ZBTB41 ZBTB42 ZBTB43 ZBTB44 ZBTB45
ZBTB47 ZBTB48 ZBTB49 ZBTB5 ZBTB6 ZBTB7A ZBTB7B ZBTB9 ZC2HC1A ZC2HC1C ZC3H10 ZC3H11A ZC3H12A ZC3H12C ZC3H12D ZC3H13 ZC3H14 ZC3H15 ZC3H18 ZC3H3 ZC3H4 ZC3H6 ZC3H7A ZC3H7B ZC3H8
ZC3HAV1 ZC3HC1 ZCCHC10 ZCCHC14 ZCCHC2 ZCCHC24 ZCCHC4 ZCCHC7 ZCCHC8 ZCCHC9 ZCRB1 ZCWPW1 ZCWPW2 ZDHHC1 ZDHHC12 ZDHHC14 ZDHHC16 ZDHHC17 ZDHHC18 ZDHHC19 ZDHHC20 ZDHHC21 ZDHHC23 ZDHHC24 ZDHHC3
ZDHHC4 ZDHHC5 ZDHHC6 ZDHHC7 ZDHHC8 ZDHHC9 ZEB2 ZER1 ZFAND1 ZFAND2A ZFAND2B ZFAND3 ZFAND4 ZFAND5 ZFAND6 ZFAT ZFC3H1 ZFHX2 ZFP1 ZFP14 ZFP30 ZFP36 ZFP36L1 ZFP36L2 ZFP42
ZFP62 ZFP64 ZFP69B ZFP91 ZFP91-CNTF ZFPL1 ZFPM1 ZFR ZFTRAF1 ZFYVE1 ZFYVE16 ZFYVE19 ZFYVE21 ZFYVE26 ZFYVE27 ZFYVE28 ZFYVE9 ZG16B ZGLP1 ZGPAT ZGRF1 ZHX1 ZHX1-C8orf76 ZHX2 ZHX3
ZIC1 ZIC4 ZKSCAN1 ZKSCAN2 ZKSCAN3 ZKSCAN4 ZKSCAN5 ZKSCAN7 ZKSCAN8 ZMAT2 ZMAT3 ZMAT5 ZMIZ1 ZMIZ2 ZMPSTE24 ZMYM2 ZMYM3 ZMYM4 ZMYM5 ZMYM6 ZMYND11 ZMYND12 ZMYND8 ZNF10 ZNF101
ZNF107 ZNF112 ZNF114 ZNF117 ZNF12 ZNF121 ZNF133 ZNF134 ZNF136 ZNF138 ZNF140 ZNF141 ZNF142 ZNF143 ZNF146 ZNF148 ZNF155 ZNF16 ZNF160 ZNF165 ZNF169 ZNF17 ZNF174 ZNF177 ZNF18
ZNF180 ZNF181 ZNF182 ZNF184 ZNF185 ZNF189 ZNF19 ZNF195 ZNF197 ZNF2 ZNF20 ZNF200 ZNF202 ZNF205 ZNF207 ZNF211 ZNF212 ZNF213 ZNF215 ZNF217 ZNF219 ZNF223 ZNF224 ZNF225 ZNF226
ZNF227 ZNF23 ZNF230 ZNF232 ZNF233 ZNF235 ZNF236 ZNF239 ZNF24 ZNF248 ZNF25 ZNF250 ZNF251 ZNF254 ZNF256 ZNF26 ZNF260 ZNF263 ZNF266 ZNF267 ZNF268 ZNF273 ZNF274 ZNF276 ZNF277
ZNF28 ZNF280A ZNF280C ZNF280D ZNF281 ZNF282 ZNF283 ZNF284 ZNF286A ZNF286B ZNF287 ZNF292 ZNF296 ZNF3 ZNF30 ZNF300 ZNF302 ZNF304 ZNF311 ZNF316 ZNF317 ZNF318 ZNF319 ZNF32 ZNF320
ZNF321P ZNF324 ZNF324B ZNF326 ZNF329 ZNF331 ZNF333 ZNF335 ZNF337 ZNF33A ZNF33B ZNF34 ZNF346 ZNF35 ZNF350 ZNF354A ZNF354B ZNF362 ZNF365 ZNF366 ZNF367 ZNF382 ZNF383 ZNF384 ZNF385A
ZNF385D ZNF391 ZNF394 ZNF395 ZNF396 ZNF397 ZNF398 ZNF404 ZNF407 ZNF408 ZNF41 ZNF410 ZNF414 ZNF416 ZNF417 ZNF418 ZNF419 ZNF420 ZNF423 ZNF425 ZNF426 ZNF428 ZNF43 ZNF432 ZNF433
ZNF436 ZNF438 ZNF439 ZNF44 ZNF440 ZNF441 ZNF443 ZNF444 ZNF446 ZNF449 ZNF45 ZNF451 ZNF460 ZNF461 ZNF467 ZNF473 ZNF48 ZNF483 ZNF484 ZNF485 ZNF486 ZNF487 ZNF490 ZNF491 ZNF493
ZNF496 ZNF500 ZNF501 ZNF503 ZNF510 ZNF511 ZNF511-PRAP1 ZNF512 ZNF512B ZNF514 ZNF517 ZNF518A ZNF521 ZNF524 ZNF525 ZNF526 ZNF527 ZNF528 ZNF529 ZNF530 ZNF540 ZNF543 ZNF546 ZNF547 ZNF548
ZNF549 ZNF551 ZNF552 ZNF554 ZNF555 ZNF557 ZNF558 ZNF560 ZNF561 ZNF562 ZNF563 ZNF564 ZNF565 ZNF567 ZNF568 ZNF569 ZNF57 ZNF570 ZNF571 ZNF572 ZNF573 ZNF574 ZNF575 ZNF576 ZNF577
ZNF579 ZNF580 ZNF581 ZNF583 ZNF584 ZNF585B ZNF586 ZNF587B ZNF589 ZNF592 ZNF593 ZNF594 ZNF595 ZNF596 ZNF597 ZNF598 ZNF599 ZNF605 ZNF606 ZNF607 ZNF608 ZNF609 ZNF611 ZNF613 ZNF614
ZNF615 ZNF616 ZNF619 ZNF620 ZNF621 ZNF622 ZNF623 ZNF624 ZNF627 ZNF628 ZNF629 ZNF638 ZNF639 ZNF641 ZNF644 ZNF646 ZNF649 ZNF652 ZNF653 ZNF654 ZNF655 ZNF66 ZNF664 ZNF665 ZNF668
ZNF669 ZNF670 ZNF670-ZNF695 ZNF672 ZNF680 ZNF681 ZNF683 ZNF684 ZNF687 ZNF688 ZNF689 ZNF691 ZNF692 ZNF695 ZNF696 ZNF697 ZNF699 ZNF7 ZNF70 ZNF700 ZNF703 ZNF704 ZNF706 ZNF707 ZNF708
ZNF709 ZNF710 ZNF718 ZNF721 ZNF722 ZNF724 ZNF726 ZNF730 ZNF736 ZNF737 ZNF738 ZNF74 ZNF740 ZNF746 ZNF747 ZNF749 ZNF750 ZNF75A ZNF75D ZNF76 ZNF761 ZNF763 ZNF764 ZNF765 ZNF766
ZNF768 ZNF77 ZNF770 ZNF771 ZNF774 ZNF775 ZNF776 ZNF777 ZNF778 ZNF780A ZNF780B ZNF782 ZNF783 ZNF784 ZNF785 ZNF786 ZNF787 ZNF789 ZNF79 ZNF790 ZNF791 ZNF793 ZNF799 ZNF8 ZNF800
ZNF805 ZNF808 ZNF81 ZNF816 ZNF821 ZNF823 ZNF827 ZNF829 ZNF83 ZNF830 ZNF837 ZNF839 ZNF84 ZNF841 ZNF843 ZNF845 ZNF846 ZNF850 ZNF852 ZNF860 ZNF862 ZNF865 ZNF879 ZNF891 ZNF90
ZNF91 ZNFX1 ZNHIT1 ZNHIT2 ZNHIT3 ZNHIT6 ZNRD2 ZNRF1 ZNRF2 ZNRF3 ZPR1 ZRANB2 ZSCAN12 ZSCAN16 ZSCAN18 ZSCAN2 ZSCAN20 ZSCAN21 ZSCAN22 ZSCAN25 ZSCAN26 ZSCAN29 ZSCAN30 ZSCAN31 ZSCAN32
ZSCAN5A ZSCAN9 ZSWIM1 ZSWIM2 ZSWIM3 ZSWIM4 ZSWIM6 ZSWIM7 ZSWIM8 ZSWIM9 ZW10 ZWILCH ZWINT ZXDC ZYX ZZEF1 ZZZ3

Transcription factor: NCOA1 (nuclear receptor coactivator 1)
